# RP11-46C24.7

Organism: Homo sapiens
Source: miEAA, NPInter mature

microRNAs (1):
hsa-miR-106a-3p
